zinc response variant
Caenorhabditis elegans, WormBase phenotype annotations

Animals exhibit variations in the change in state or activity of a cell or an organism (in terms of movement, secretion, enzyme production, gene expression, etc.) as a result of a zinc ion stimulus compared to control.

Identifier: WBPhenotype:0001747
Parent terms: is a metal response variant
Child terms with annotated genes: zinc toxicity hypersensitive (7); zinc toxicity resistant (2)

Genes whose perturbation gives this phenotype (3):
- cdf-1 (Cation diffusion facilitator family protein 1;Zinc transporter 1): (allele) WBPaper00033166
- cdf-2 (Cation efflux protein cytoplasmic domain-containing protein): (allele) WBPaper00033166
- sur-7 (SUppressor of activated let-60 Ras): (allele) WBPaper00033166

Further genes annotated to more specific terms (6):
glo-3 pgp-2 haly-1 natc-1 glo-1 hizr-1
